# MP:0001127 small ovary

Organism: Mus musculus
Source: Enrichr library MGI Mammalian Phenotype 2017
Set type: genes associated with a phenotype

Genes (87):
Brca2 Mst1r Hmga2 Trip13 Dazap1 Sun1 Foxl2 Ubb Syce1 Npc1 Clpp Msh4 Kit Spo11 Gnpat Ranbp9 Rec8 Fancg Foxn1 Cga Tet1 Nhlh2 Gadd45g Gnrh1 Sgpl1
Prdm9 Fshr Mad2l2 Meiob Fancc Wwox Foxc1 Ybx2 Ewsr1 Sirt1 Npr2 Lipc Fzd1 Irs2 Dnd1 Cbx2 Prop1 Taf4b Atm Kitl Inhba Asah1 Nos3 Lhcgr Tbpl2
Midn Msh5 Cyp27b1 Dmc1 Gnrhr Ahr Fanca Mcm8 Cdk4 Gja1 Fancl Fshb Sod1 Zp3 Cftr Tial1 Ptgs2 Syce2 Acox1 Tex12 Figla Exo1 Fmr1 Faap20 Kiss1r
Sox3 Mlh1 Otx1 Nanos3 Syce3 Lfng Kiss1 DAZ2 Lhb Postn Kif18a Drd2
